TG(18:0/20:2n6/20:5(5Z,8Z,11Z,14Z,17Z))
Homo sapiens, Harmonizome dataset HMDB Metabolites of Enzymes

Link: http://www.hmdb.ca/metabolites/HMDB45150
Set type: metabolite
Association: protein-metabolite associations by manual literature curation
Measurement: association by literature curation

Genes (34):
- APOA1 (apolipoprotein A1)
- APOA4 (apolipoprotein A4)
- APOA5 (apolipoprotein A5)
- APOB (apolipoprotein B)
- APOC3 (apolipoprotein C3)
- APOE (apolipoprotein E)
- CD36 (CD36 molecule (CD36 blood group))
- CEL (carboxyl ester lipase)
- CES1 (carboxylesterase 1)
- CETP (cholesteryl ester transfer protein)
- CPT1A (carnitine palmitoyltransferase 1A)
- CPT1B (carnitine palmitoyltransferase 1B)
- CPT2 (carnitine palmitoyltransferase 2)
- DGAT1 (diacylglycerol O-acyltransferase 1)
- DGAT2 (diacylglycerol O-acyltransferase 2)
- LIPA (lipase A, lysosomal acid type)
- LIPC (lipase C, hepatic type)
- LIPE (lipase E, hormone sensitive type)
- LIPF (lipase F, gastric type)
- LIPG (lipase G, endothelial type)
- LPL (lipoprotein lipase)
- MGLL (monoglyceride lipase)
- MOGAT1 (monoacylglycerol O-acyltransferase 1)
- MOGAT2 (monoacylglycerol O-acyltransferase 2)
- MOGAT3 (monoacylglycerol O-acyltransferase 3)
- MTTP (microsomal triglyceride transfer protein)
- P4HB (prolyl 4-hydroxylase subunit beta)
- PLB1 (phospholipase B1)
- PNLIP (pancreatic lipase)
- PNLIPRP1 (pancreatic lipase related protein 1)
- PNLIPRP2 (pancreatic lipase related protein 2 (gene/pseudogene))
- PNPLA3 (patatin like domain 3, 1-acylglycerol-3-phosphate O-acyltransferase)
- PNPLA4 (patatin like domain 4, phospholipase and triacylglycerol lipase)
- SLC27A1 (solute carrier family 27 member 1)
